Organism: Homo sapiens
Source: Rat Genome Database disease ontology annotations
Evidence codes: IAGP association of genotype and phenotype

Genes annotated directly (1):
- BAG3 (BAG cochaperone 3): IAGP from ClinVar; IAGP from OMIM

Disease: autosomal dominant distal hereditary motor neuronopathy 15
An autosomal dominant distal hereditary motor neuronopathy that is characterized by adult onset of slowly progressive distal weakness and atrophy of the lower limbs associated with absent reflexes and that has material basis in heterozygous mutation in the BAG3 gene on chromosome 10q26.
Identifier: DOID:0051042
Synonyms: HMND15; NEUROPATHY, DISTAL HEREDITARY MOTOR, AUTOSOMAL DOMINANT 15
Parent terms: is a autosomal dominant distal hereditary motor neuronopathy
